Organism: Canis lupus familiaris
Source: Gene Ontology annotations
Aspect: molecular function
Evidence codes: IBA biological aspect of ancestor; IEA electronic annotation

Genes annotated directly: enables, IBA (20):
- KRT38 (keratin 38)
- KRT37 (keratin 37)
- KRT20 (keratin 20)
- KRT24 (keratin 24)
- KRT23 (keratin 23)
- KRT32 (keratin 32)
- KRT33B (keratin 33B)
- KRT28 (keratin 28)
- KRT39 (keratin 39)
- KRT34 (keratin 34)
- KRT27 (keratin 27)
- KRT26 (keratin 26)
- KRT12 (keratin 12)
- KRT9 (keratin 9)
- KRT25 (keratin 25)
- KRT31 (keratin 31)
- KRT40 (keratin 40)
- KRT14 (keratin 14)
- KRT41 (keratin 41)
- KRT35 (keratin 35)

Genes annotated directly: enables, IEA (6):
- KRT88 (keratin 88)
- KRT80 (keratin 80)
- PNPLA1 (patatin like phospholipase domain containing 1)
- PI3 (peptidase inhibitor 3)
- KRT36 (keratin 36)
- KRT74 (keratin 74)

Genes annotated directly: enables, IBA; IEA (18):
- KRT1 (keratin 1)
- KRT10 (keratin 10)
- KRT127 (keratin 127)
- KRT2 (keratin 2)
- KRT3 (keratin 3)
- KRT72 (keratin 72)
- KRT73 (keratin 73)
- KRT75 (keratin 75)
- KRT76 (keratin 76)
- KRT77 (keratin 77)
- KRT78 (keratin 78)
- KRT81 (keratin 81)
- KRT82 (keratin 82)
- KRT83 (keratin 83)
- KRT84 (keratin 84)
- KRT85 (keratin 85)
- KRT86 (keratin 86)
- LOC100683250 (keratin, type II cytoskeletal 3-like)

GO term: structural constituent of skin epidermis
The action of a molecule that contributes to the structural integrity of an epidermal cutaneous structure.
Identifier: GO:0030280
Parent terms: is a structural molecule activity
